Organism: Homo sapiens
Source: miEAA, miRWalk GO mature

microRNAs (18):
hsa-miR-505-5p, hsa-miR-130b-3p, hsa-miR-19b-3p, hsa-miR-221-3p, hsa-miR-1-3p, hsa-miR-192-5p, hsa-miR-335-5p, hsa-miR-21-5p, hsa-miR-769-3p, hsa-let-7a-5p, hsa-miR-215-5p, hsa-miR-148a-3p, hsa-miR-744-5p, hsa-miR-766-3p, hsa-miR-7-5p, hsa-miR-124-3p, hsa-miR-148b-3p, hsa-miR-615-3p

microRNA set: GO0080025 phosphatidylinositol 3 5 bisphosphate binding
